YSL
Danio rerio, FishEnrichr library Anatomy GeneRIF Predicted zscore

Set type: genes predicted for the term from their co-expression with genes already linked to it

Genes (49):
anln, buc, cdh1, csf3a, ctcf, cyp11a1.1, ddx39ab, desi2, dtnba, dvl2, ehd1b, epb41l5, epcam, gdf3, gna13b, grhl3, her11, her5, hmmr, irf6, irx7, itga5, kcnh6a, klf17, lnx2b,
mid1ip1l, mtrex, mustn1b, mych, ninl, nppa, nppb, plxnb2a.1, popdc2, pou5f3, rac1a, rnf207b, rock2a, sall4, smtnl2, snai1a, sox11b, tdgf1, tjp3, tnfa, tpcn2, trpm7, trpv4, uhrf1
